# Glycinergic neurons

Organism: Mus musculus
Source: PanglaoDB
Organ: Brain
Germ layer: Ectoderm

Canonical markers (2):
- Slc32a1 (solute carrier family 32 (GABA vesicular transporter), member 1)
- Slc6a9 (solute carrier family 6 (neurotransmitter transporter, glycine), member 9)
